Phenotype: abnormal kidney morphology (part 1 of 2)
Species: Mus musculus
Database: Mouse Genome Informatics, Mammalian Phenotype annotations of single-gene genotypes
Description: any structural anomaly of either of the two excretory organs that filter wastes (especially urea) from the blood and excrete them and water in urine
Identifier: MP:0002135
Synonyms: abnormal renal morphology
Parent terms: is a abnormal renal/urinary system morphology
Child terms with annotated genes: absent kidney (66); abnormal kidney cortex morphology (327); abnormal kidney development (94); abnormal kidney vasculature morphology (72); abnormal kidney size (694); nephrolithiasis (7); abnormal kidney medulla morphology (49); nephrocalcinosis (20); ectopic kidney (8); single kidney (61); fused kidneys (4); kidney cyst (205); abnormal nephron morphology (431); renal necrosis (30); renal fibrosis (80); duplex kidney (28); abnormal kidney pelvis morphology (148); abnormal kidney collecting duct morphology (54); abnormal kidney epithelium morphology (62); pale kidney (35); abnormal kidney iron level (15); kidney degeneration (17); nephrosclerosis (1); abnormal kidney copper level (3); increased kidney tumor incidence (11); abnormal kidney corticomedullary boundary morphology (15); abnormal kidney lobule morphology (1); abnormal kidney capsule morphology (1); abnormal kidney interstitium morphology (63); granular kidney (7); decreased kidney glutathione level (1); abnormal kidney glycogen level (4)
Further genes annotated only to more specific terms: 753

Genes whose perturbation gives this phenotype (631):
- 1600029I14Rik: 1600029I14Rik<tm1b(KOMP)Wtsi>/1600029I14Rik<tm1b(KOMP)Wtsi>
- 1700034E13Rik: 1700034E13Rik<em1(IMPC)Mbp>/1700034E13Rik<em1(IMPC)Mbp>
- 2210408I21Rik: 2210408I21Rik<tm1b(EUCOMM)Wtsi>/2210408I21Rik<tm1b(EUCOMM)Wtsi>
- 2510009E07Rik (RIKEN cDNA 2510009E07 gene): 2510009E07Rik<em1(IMPC)Ccpcz>/2510009E07Rik<em1(IMPC)Ccpcz>
- 2610008E11Rik: 2610008E11Rik<em1(IMPC)Mbp>/2610008E11Rik<em1(IMPC)Mbp>
- 4933425B07Rik: 4933425B07Rik<Tn(pb-Act-RFP)1.1Zhu>/4933425B07Rik<Tn(pb-Act-RFP)1.1Zhu> PMID:33681192
- 6430548M08Rik: 6430548M08Rik<em1(IMPC)Mbp>/6430548M08Rik<em1(IMPC)Mbp>
- a: a<em1(IMPC)Mbp>/a<em1(IMPC)Mbp>
- AA986860: AA986860<em1(IMPC)Mbp>/AA986860<em1(IMPC)Mbp>
- Aadac: Aadac<em1(IMPC)Mbp>/Aadac<em1(IMPC)Mbp>
- AB124611: AB124611<tm1.1(KOMP)Vlcg>/AB124611<tm1.1(KOMP)Vlcg>
- Abca5: Abca5<em1(IMPC)Ccpcz>/Abca5<em1(IMPC)Ccpcz>
- Abhd17c: Abhd17c<em1(IMPC)Mbp>/Abhd17c<em1(IMPC)Mbp>
- Acd: Acd<acd>/Acd<acd>
- Ace: Ace<tm4Keb>/Ace<tm4Keb> PMID:12637363; Ace<tm8Keb>/Ace<tm8Keb> PMID:18158355
- Acot3: Acot3<em1(IMPC)Mbp>/Acot3<em1(IMPC)Mbp>
- Acot4: Acot4<tm1b(KOMP)Wtsi>/Acot4<tm1b(KOMP)Wtsi>
- Acvr2b: Acvr2b<tm1.1(KOMP)Vlcg>/Acvr2b<+>
- Adamts1: Adamts1<tm1Mapr>/Adamts1<tm1Mapr> PMID:14668204; Adamts1<tm1Mlia>/Adamts1<tm1Mlia> PMID:16061471; Adamts1<tm1Dgen>/Adamts1<tm1Dgen>; 1 more
- Adamts6: Adamts6<em1(IMPC)Mbp>/Adamts6<+>
- Adgb (androglobin): Adgb<em1(IMPC)Mbp>/Adgb<+>
- Adm2: Adm2<em1Zhan>/Adm2<em1Zhan> PMID:29980671
- Adrb2: Adrb2<em1(IMPC)Mbp>/Adrb2<em1(IMPC)Mbp>
- Afdn: Afdn<em1(IMPC)Mbp>/Afdn<+>
- Aff4 (AF4/FMR2 family, member 4): Aff4<em1(IMPC)Mbp>/Aff4<+>
- Agpat2: Agpat2<em1(IMPC)Ccpcz>/Agpat2<+>
- Agt: Agt<tm1Ii>/Agt<tm1Ii> PMID:9507206; Agt<tm1Afu>/Agt<tm1Afu> PMID:18497303
- Agtr1a (angiotensin II receptor, type 1a): Agtr1a<em1(IMPC)Rbrc>/Agtr1a<em1(IMPC)Rbrc>
- Agtr2: Agtr2<tm1Tin>/Y PMID:10024874; Agtr2<tm1Tin>/Agtr2<tm1Tin> PMID:10024874
- Aldoc: Aldoc<tm1.1(KOMP)Vlcg>/Aldoc<tm1.1(KOMP)Vlcg>
- Alkbh1: Alkbh1<tm1b(EUCOMM)Hmgu>/Alkbh1<+>
- Alkbh8: Alkbh8<tm1b(EUCOMM)Hmgu>/Alkbh8<tm1b(EUCOMM)Hmgu>
- Ambn: Ambn<em1(IMPC)Mbp>/Ambn<em1(IMPC)Mbp>
- Amer1: Amer1<tm1.2Nbar>/Y PMID:21571217
- Ap4e1: Ap4e1<tm1b(KOMP)Wtsi>/Ap4e1<tm1b(KOMP)Wtsi>
- Apcdd1: Apcdd1<em1(IMPC)Mbp>/Apcdd1<em1(IMPC)Mbp>
- Apcs: Apcs<tm1Mpe>/Apcs<tm1Mpe> PMID:15147569
- Aplnr: Aplnr<tm1.1(KOMP)Vlcg>/Aplnr<tm1.1(KOMP)Vlcg>
- Aprt: Aprt<tm1Dwm>/Aprt<tm1Dwm> PMID:8864750; Aprt<tm1Vri>/Aprt<tm1Vri> PMID:9776749
- Aqp2: Aqp2<tm1Ask>/Aqp2<tm1Ask> PMID:11035038; Aqp2<tm1.1Ask>/Aqp2<tm1.1Ask> PMID:11035038; Aqp2<cph>/Aqp2<cph> PMID:16641094
- Aqp6: Aqp6<tm1b(EUCOMM)Hmgu>/Aqp6<tm1b(EUCOMM)Hmgu>
- Arhgap35: Arhgap35<tm2Jset>/Arhgap35<tm2Jset>; Arhgap35<m1Bchd>/Arhgap35<m1Bchd> PMID:26859289; Arhgap35<tm1Jset>/Arhgap35<tm1Jset> PMID:26859289; 1 more
- Arhgdia: Arhgdia<tm1Ytk>/Arhgdia<tm1Ytk> PMID:10498891
- Arhgef16: Arhgef16<em1(IMPC)Mbp>/Arhgef16<em1(IMPC)Mbp>
- Arid5b: Arid5b<Gt(ROSA)75Sor>/Arid5b<Gt(ROSA)75Sor> PMID:17143286
- Arih2: Arih2<tm1.1(KOMP)Vlcg>/Arih2<+>
- Arsg: Arsg<tm1Tdi>/Arsg<tm1Tdi> PMID:22689975
- Asic2: Asic2<em1(IMPC)Mbp>/Asic2<em1(IMPC)Mbp>
- Atad2b: Atad2b<tm1b(EUCOMM)Hmgu>/Atad2b<tm1b(EUCOMM)Hmgu>
- Atf2: Atf2<tm1b(EUCOMM)Hmgu>/Atf2<+>
- Atp6v0d1 (ATPase, H+ transporting, lysosomal V0 subunit D1): Atp6v0d1<tm1b(EUCOMM)Hmgu>/Atp6v0d1<+>
- AU021092: AU021092<tm1b(KOMP)Wtsi>/AU021092<tm1b(KOMP)Wtsi>
- b2b145Clo: b2b145Clo/b2b145Clo
- b2b2815Clo: b2b2815Clo/b2b2815Clo
- b2b3077.2Clo: b2b3077.2Clo/b2b3077.2Clo
- b2b3077Clo: b2b3077Clo/b2b3077Clo
- b2b3260Clo: b2b3260Clo/b2b3260Clo
- b2b386.2Clo: b2b386.2Clo/b2b386.2Clo
- B3galt2: B3galt2<tm1.1(KOMP)Vlcg>/B3galt2<+>
- B9d1 (B9 protein domain 1): B9d1<tm1a(EUCOMM)Wtsi>/B9d1<tm1a(EUCOMM)Wtsi> PMID:21763481; B9d1<tm1d(EUCOMM)Wtsi>/B9d1<tm1d(EUCOMM)Wtsi> PMID:21763481
- Babam1: Babam1<em1(IMPC)Ccpcz>/Babam1<em1(IMPC)Ccpcz>
- Bag6 (BCL2-associated athanogene 6): Bag6<tm1Pmc>/Bag6<tm1Pmc> PMID:16287848
- Bcar3: Bcar3<em1(IMPC)Mbp>/Bcar3<em1(IMPC)Mbp>
- Bcl2 (B cell leukemia/lymphoma 2): Bcl2<tm1Dlo>/Bcl2<tm1Dlo> PMID:8170972; Bcl2<tm1Tsu>/Bcl2<tm1Tsu> PMID:7812968
- Bcl2l11: Bcl2l11<tm1.1Ast>/Bcl2l11<tm1.1Ast> PMID:18275831
- Bdkrb2: Bdkrb2<tm1Jfh>/Bdkrb2<tm1Jfh> PMID:17452647
- Bex3: Bex3<em1(IMPC)Mbp>/Y; Bex3<em1(IMPC)Mbp>/Bex3<em1(IMPC)Mbp>
- bh: bh/bh
- Bicc1: Bicc1<em1(IMPC)Mbp>/Bicc1<+>
- Bicdl2: Bicdl2<em1(IMPC)Mbp>/Bicdl2<em1(IMPC)Mbp>
- Bmp5: Bmp5<se>/Bmp5<se> PMID:24539717
- Bmper: Bmper<tm1Ysas>/Bmper<tm1Ysas> PMID:17035289; Bmper<tm2Ysas>/Bmper<tm2Ysas> PMID:17035289
- Br: Br/Br<+>
- Braf: Braf<tm1Bbd>/Braf<+> PMID:21383153
- Brinp3: Brinp3<em1(IMPC)Ccpcz>/Brinp3<em1(IMPC)Ccpcz>
- Bst2: Bst2<em1(IMPC)Mbp>/Bst2<em1(IMPC)Mbp>
- Btbd1: Btbd1<tm1a(KOMP)Wtsi>/Btbd1<tm1a(KOMP)Wtsi>
- Btg1: Btg1<em1(IMPC)Mbp>/Btg1<em1(IMPC)Mbp>
- C1ql2: C1ql2<em1(IMPC)Mbp>/C1ql2<em1(IMPC)Mbp>
- C1qtnf1: C1qtnf1<em1(IMPC)Mbp>/C1qtnf1<em1(IMPC)Mbp>
- C2cd4c: C2cd4c<em1(IMPC)Hmgu>/C2cd4c<em1(IMPC)Hmgu>
- C3ar1: C3ar1<tm1.1(KOMP)Vlcg>/C3ar1<tm1.1(KOMP)Vlcg>
- Cacna1c: Cacna1c<em1(IMPC)Mbp>/Cacna1c<+>
- Cacna1g (calcium channel, voltage-dependent, T type, alpha 1G subunit): Cacna1g<em1(IMPC)Mbp>/Cacna1g<em1(IMPC)Mbp>
- Cacna2d2 (calcium channel, voltage-dependent, alpha 2/delta subunit 2): Cacna2d2<em1(IMPC)Mbp>/Cacna2d2<+>
- Calcb: Calcb<tm1.1(KOMP)Vlcg>/Calcb<tm1.1(KOMP)Vlcg>
- Cand1: Cand1<em1(IMPC)Mbp>/Cand1<+>
- Carmil3: Carmil3<em1(IMPC)Mbp>/Carmil3<em1(IMPC)Mbp>
- Cartpt: Cartpt<em1(IMPC)Mbp>/Cartpt<em1(IMPC)Mbp>
- Casp2: Casp2<em1(IMPC)Mbp>/Casp2<em1(IMPC)Mbp>
- Casp8 (caspase 8): Casp8<em1(IMPC)Ccpcz>/Casp8<+>
- Cck: Cck<tm2b(EUCOMM)Hmgu>/Cck<tm2b(EUCOMM)Hmgu>
- Ccn3 (cellular communication network factor 3): Ccn3<em1(IMPC)Mbp>/Ccn3<em1(IMPC)Mbp>
- Ccno: Ccno<em1(IMPC)Mbp>/Ccno<+>
- Cd151: Cd151<tm1Nki>/Cd151<tm1Nki> PMID:17015618
- Cd200r4: Cd200r4<tm1.1(KOMP)Wtsi>/Cd200r4<tm1.1(KOMP)Wtsi>
- Cd36: Cd36<tm1Frm>/Cd36<tm1Frm> PMID:16061696
- Cdca7l: Cdca7l<em1(IMPC)Mbp>/Cdca7l<em1(IMPC)Mbp>
- Cdh11 (cadherin 11): Cdh11<em1(IMPC)Mbp>/Cdh11<em1(IMPC)Mbp>
- Cdk10: Cdk10<tm1.2Kald>/Cdk10<tm1.2Kald> PMID:28886341
- Cdkn1c: Cdkn1c<tm1Kat>/Cdkn1c<+> PMID:12468647
- Cep85l: Cep85l<em1(IMPC)Mbp>/Cep85l<em1(IMPC)Mbp>
- Ces1d: Ces1d<em1(IMPC)Mbp>/Ces1d<em1(IMPC)Mbp>
- Cfb: Cfb<tm1.1(KOMP)Wtsi>/Cfb<tm1.1(KOMP)Wtsi>
- Cfd: Cfd<em1(IMPC)Mbp>/Cfd<em1(IMPC)Mbp>
- Cfh: Cfh<tm1.1Song>/Cfh<tm1.1Song> PMID:28057640
- Chd2: Chd2<Gt(RRBO46)Byg>/Chd2<+> PMID:19137022
- Chd5: Chd5<em1(IMPC)Mbp>/Chd5<em1(IMPC)Mbp>
- Chmp2b (charged multivesicular body protein 2B): Chmp2b<em1(IMPC)Mbp>/Chmp2b<+>
- Chordc1: Chordc1<em1(IMPC)Mbp>/Chordc1<+>
- Chrna2: Chrna2<em1(IMPC)Mbp>/Chrna2<em1(IMPC)Mbp>
- Chrnd (cholinergic receptor, nicotinic, delta polypeptide): Chrnd<em1(IMPC)Mbp>/Chrnd<+>
- Chst2: Chst2<em1(IMPC)Mbp>/Chst2<em1(IMPC)Mbp>
- Chsy3: Chsy3<em2(IMPC)Mbp>/Chsy3<em2(IMPC)Mbp>
- Cimap1d: Cimap1d<tm1.1(KOMP)Vlcg>/Cimap1d<+>
- Clca2: Clca2<em1(IMPC)Mbp>/Clca2<em1(IMPC)Mbp>
- Clcn2: Clcn2<em1Uis>/Clcn2<+> PMID:31727896
- Clcnkb: Clcnkb<em1(IMPC)Mbp>/Clcnkb<em1(IMPC)Mbp>
- Cldn17: Cldn17<em#Prso>/Cldn17<em#Prso> PMID:35681477
- Cldn7: Cldn7<tm1Yche>/Cldn7<tm1Yche> PMID:19759267
- Cln3: Cln3<tm1Blda>/Cln3<tm1Blda> PMID:20219947
- Cln8: Cln8<em1(IMPC)Mbp>/Cln8<em1(IMPC)Mbp>
- Clrn1: Clrn1<tm1.1(KOMP)Vlcg>/Clrn1<tm1.1(KOMP)Vlcg>
- Cnga3: Cnga3<tm1.1(KOMP)Vlcg>/Cnga3<tm1.1(KOMP)Vlcg>
- Cnot3: Cnot3<em1(IMPC)Rbrc>/Cnot3<+>
- Cnot7: Cnot7<em1(IMPC)Rbrc>/Cnot7<em1(IMPC)Rbrc>
- Cnr2: Cnr2<em1(IMPC)Mbp>/Cnr2<em1(IMPC)Mbp>
- Coa6 (cytochrome c oxidase assembly factor 6): Coa6<em1(IMPC)Ccpcz>/Coa6<+>
- Col27a1: Col27a1<em1(IMPC)Mbp>/Col27a1<+>
- Col4a1: Col4a1<deltaex40>/Col4a1<+> PMID:15905400
- Col4a3: Col4a3<tm1Jhm>/Col4a3<tm1Jhm> PMID:8947561
- Col4a4: Col4a4<bwk>/Col4a4<bwk> PMID:24522496; Col4a4<m1H>/Col4a4<m1H> PMID:31892712
- Col4a5: Col4a5<tm1Yseg>/Col4a5<+> PMID:15153557; Col4a5<tm1Yseg>/Y PMID:15153557; Col4a5<tm1b(EUCOMM)Wtsi>/Y; 1 more
- Coxfa4l3: AA467197<em1Nyam>/AA467197<em1Nyam> PMID:38296961
- Cpa3: Cpa3<tm1.1(KOMP)Vlcg>/Cpa3<tm1.1(KOMP)Vlcg>
- Crlf2: Crlf2<em1(IMPC)Mbp>/Crlf2<em1(IMPC)Mbp>
- Crmp1: Crmp1<em1(IMPC)Mbp>/Crmp1<em1(IMPC)Mbp>
- Crocc2: Crocc2<em1(IMPC)Ccpcz>/Crocc2<em1(IMPC)Ccpcz>
- Cthrc1: Cthrc1<em1(IMPC)Mbp>/Cthrc1<em1(IMPC)Mbp>
- Cts3: Cts3<em1(IMPC)Hmgu>/Cts3<em1(IMPC)Hmgu>
- Cul9: Cul9<em1(IMPC)Ccpcz>/Cul9<em1(IMPC)Ccpcz>
- Cuta: Cuta<em1(IMPC)Mbp>/Cuta<em1(IMPC)Mbp>
- Cx3cr1: Cx3cr1<em1(IMPC)Mbp>/Cx3cr1<em1(IMPC)Mbp>
- Cxadr: Cxadr<em1(IMPC)Mbp>/Cxadr<+>
- Cxcl17: Cxcl17<tm1b(EUCOMM)Wtsi>/Cxcl17<tm1b(EUCOMM)Wtsi>
- Cxcr4: Cxcr4<em1(IMPC)Mbp>/Cxcr4<+>
- Cybb: Cybb<tm1Din>/Cybb<tm1Din> PMID:27096368
- Cygb: Cygb<tm1b(EUCOMM)Wtsi>/Cygb<tm1b(EUCOMM)Wtsi>
- Cyp24a1: Cyp24a1<tm1Star>/Cyp24a1<tm1Star> PMID:10875271
- Cyp26a1: Cyp26a1<tm1.1Ptk>/Cyp26a1<tm1.1Ptk> PMID:11157778
- Cyp2c23 (cytochrome P450, family 2, subfamily c, polypeptide 23): b2b386Clo/b2b386Clo
- Cysltr1: Cysltr1<em1(IMPC)Mbp>/Cysltr1<em1(IMPC)Mbp>
- Cysltr2 (cysteinyl leukotriene receptor 2): Cysltr2<em1(IMPC)Mbp>/Cysltr2<em1(IMPC)Mbp>
- Dach2: Dach2<em1(IMPC)Ccpcz>/Dach2<em1(IMPC)Ccpcz>
- Dact1: Dact1<tm1Yegc>/Dact1<tm1Yegc> PMID:20145239
- Dact3: Dact3<tm1.1Yegc>/Dact3<tm1.1Yegc> PMID:23580654
- Dcaf15: Dcaf15<tm1a(EUCOMM)Hmgu>/Dcaf15<tm1a(EUCOMM)Hmgu>
- Ddx24: Ddx24<em1(IMPC)Mbp>/Ddx24<+>
- Ddx6: Ddx6<em1(IMPC)Mbp>/Ddx6<+>
- Del(7)Tyr<c-3H>: Del(7)Tyr<c-3H>/Del(7)Tyr<c-3H> PMID:4296364
- Dgat2l6: Dgat2l6<tm1b(KOMP)Wtsi>/Y
- Dh: Dh/Dh<+> PMID:14444358
- Dhcr7: Dhcr7<em1(IMPC)Mbp>/Dhcr7<+>
- Dhx8: Dhx8<em1(IMPC)Mbp>/Dhx8<+>
- Dio1: Dio1<em1(IMPC)Hmgu>/Dio1<em1(IMPC)Hmgu>
- Dis3l (DIS3 like exosome 3'-5' exoribonuclease): Dis3l<em1(IMPC)Ccpcz>/Dis3l<+>
- Disc1: Disc1<em1(IMPC)Mbp>/Disc1<em1(IMPC)Mbp>
- Disp3: Disp3<em1(IMPC)Mbp>/Disp3<em1(IMPC)Mbp>
- Dkc1: Dkc1<tm1Ppp>/Dkc1<+> PMID:12522253
- Dmp1: Dmp1<tm1.1(KOMP)Vlcg>/Dmp1<tm1.1(KOMP)Vlcg>
- Dnah11: Dnah11<b2b598Clo>/Dnah11<b2b598Clo>; Dnah11<b2b1203Clo>/Dnah11<b2b1203Clo>
- Dnah5: Dnah5<b2b1003Clo>/Dnah5<b2b1003Clo>
- Dnah6: Dnah6<em1(IMPC)Mbp>/Dnah6<em1(IMPC)Mbp>
- Dnase1: Dnase1<tm2092.1Arte>/Dnase1<tm2092.1Arte> PMID:30758851
- Dnmbp: Dnmbp<em1(IMPC)Mbp>/Dnmbp<em1(IMPC)Mbp>
- Dpf2 (double PHD fingers 2): Dpf2<tm1b(EUCOMM)Hmgu>/Dpf2<+>
- Dpy19l1: Dpy19l1<em1(IMPC)Mbp>/Dpy19l1<em1(IMPC)Mbp>
- Drgx: Drgx<em1(IMPC)Mbp>/Drgx<+>
- Dspp: Dspp<tm1.1(KOMP)Vlcg>/Dspp<tm1.1(KOMP)Vlcg>
- Duox2: Duox2<em1(IMPC)Mbp>/Duox2<em1(IMPC)Mbp>
- Dusp8: Dusp8<em1(IMPC)Mbp>/Dusp8<em1(IMPC)Mbp>
- Ebf2: Ebf2<em1(IMPC)Mbp>/Ebf2<+>
- Ecscr: Ecscr<tm1.1(KOMP)Vlcg>/Ecscr<tm1.1(KOMP)Vlcg>
- Edc3: Edc3<em1(IMPC)Tcp>/Edc3<+>
- Eef1d: Eef1d<em1(IMPC)Mbp>/Eef1d<+>
- Elfn2: Elfn2<tm1.1(KOMP)Vlcg>/Elfn2<tm1.1(KOMP)Vlcg>
- Emsy: Emsy<em1(IMPC)Ccpcz>/Emsy<+>
- Eng: Eng<em1(IMPC)Mbp>/Eng<+>
- Enpp1: Enpp1<asj>/Enpp1<asj> PMID:23798568
- Epb41l4a: Epb41l4a<tm1b(KOMP)Mbp>/Epb41l4a<tm1b(KOMP)Mbp>
- Epha3: Epha3<em1(IMPC)Mbp>/Epha3<em1(IMPC)Mbp>
- Epha6: Epha6<tm1b(KOMP)Wtsi>/Epha6<tm1b(KOMP)Wtsi>
- Ephb1: Ephb1<em1(IMPC)Mbp>/Ephb1<em1(IMPC)Mbp>
- Eppin: Eppin<em1(IMPC)Mbp>/Eppin<em1(IMPC)Mbp>
- Ermp1: Ermp1<b2b2633Clo>/Ermp1<b2b2633Clo>; Ermp1<em1Gjom>/Ermp1<+> PMID:39873175
- Esrp1: Esrp1<em1(IMPC)Mbp>/Esrp1<+>
- Etv5: Etv5<sco>/Etv5<sco> PMID:24204802
- Evi2b: Evi2b<tm1.1(KOMP)Vlcg>/Evi2b<tm1.1(KOMP)Vlcg>
- Exosc3: Exosc3<tm1.1(KOMP)Vlcg>/Exosc3<+>
- Extl3: Extl3<em1(IMPC)Mbp>/Extl3<+>
- Fa2h: Fa2h<em1(IMPC)Mbp>/Fa2h<em1(IMPC)Mbp>
- Fah: Fah<em1(IMPC)Mbp>/Fah<+>
- Faim2: Faim2<tm1Dgen>/Faim2<tm1Dgen>; Faim2<em1(IMPC)Ccpcz>/Faim2<em1(IMPC)Ccpcz>
- Fam20a: Fam20a<tm1Lex>/Fam20a<tm1Lex> PMID:22732358; Fam20a<tm1b(KOMP)Wtsi>/Fam20a<tm1b(KOMP)Wtsi>
- Fam32a: Fam32a<em1(IMPC)Mbp>/Fam32a<+>
- Fam72a: Fam72a<tm1.1(KOMP)Vlcg>/Fam72a<tm1.1(KOMP)Vlcg>
- Fas: Fas<lpr>/Fas<lpr> PMID:18275831; Fas<lpr>/Fas<lpr> PMID:9472669
- Fbn2: Fbn2<em1(IMPC)Rbrc>/Fbn2<em1(IMPC)Rbrc>
- Fbxo5: Fbxo5<em1(IMPC)Mbp>/Fbxo5<+>
- Fcrla: Fcrla<tm1b(KOMP)Wtsi>/Fcrla<tm1b(KOMP)Wtsi>
- Ffar3: Ffar3<em1(IMPC)Mbp>/Ffar3<em1(IMPC)Mbp>
- Fgd5: Fgd5<em1(IMPC)Mbp>/Fgd5<+>
- Fgf14 (fibroblast growth factor 14): Fgf14<em1(IMPC)Ccpcz>/Fgf14<em1(IMPC)Ccpcz>
- Fgf20: Fgf20<em1(IMPC)Ccpcz>/Fgf20<em1(IMPC)Ccpcz>
- Fgf23: Fgf23<tm1Tyam>/Fgf23<tm1Tyam> PMID:14966565
- Flacc1: Flacc1<em1(IMPC)Mbp>/Flacc1<em1(IMPC)Mbp>
- Flii (flightless I actin binding protein): Flii<tm1b(KOMP)Mbp>/Flii<+>
- Flt3: Flt3<em1(IMPC)Ccpcz>/Flt3<em1(IMPC)Ccpcz>
- Fmn1: Fmn1<ld-TgHD>/Fmn1<ld-TgHD> PMID:7517224
- Fmo3: Fmo3<em1(IMPC)Mbp>/Fmo3<em1(IMPC)Mbp>
- Fmo5: Fmo5<em1(IMPC)Mbp>/Fmo5<em1(IMPC)Mbp>
- Folr1: Folr1<tm1.1(KOMP)Vlcg>/Folr1<+>
- Fosb: Fosb<tm1b(KOMP)Wtsi>/Fosb<tm1b(KOMP)Wtsi>
- Foxc1: Foxc1<ch>/Foxc1<ch> PMID:5500588
- Frem1: Frem1<bat>/Frem1<bat> PMID:15345741; Frem1<bfd>/Frem1<bfd> PMID:15345741
- Fsd2: Fsd2<em1(IMPC)Mbp>/Fsd2<em1(IMPC)Mbp>
- Fut4: Fut4<em1(IMPC)Ics>/Fut4<em1(IMPC)Ics>
- Gak: Gak<em1(IMPC)Ccpcz>/Gak<+>
- Galc: Galc<twi>/Galc<twi> PMID:6319815
- Galnt13: Galnt13<em1(IMPC)Mbp>/Galnt13<em1(IMPC)Mbp>
- Gapvd1: Gapvd1<em1(IMPC)Mbp>/Gapvd1<+>
- Garem1: Garem1<em1(IMPC)Mbp>/Garem1<em1(IMPC)Mbp>
- Garin1a: Garin1a<em1(IMPC)Ccpcz>/Garin1a<em1(IMPC)Ccpcz>
- Garin1b: Garin1b<em1(IMPC)Ccpcz>/Garin1b<em1(IMPC)Ccpcz>
- Gata2 (GATA binding protein 2): Gata2<tm2(Gata2)Jeng>/Gata2<tm2(Gata2)Jeng> PMID:18233958; Gata2<tm1b(KOMP)Wtsi>/Gata2<+>
- Gata5: Gata5<tm1.2Nemr>/Gata5<tm1.2Nemr> PMID:26617239
- Gcgr: Gcgr<tm1.1(KOMP)Vlcg>/Gcgr<tm1.1(KOMP)Vlcg>
- Gdf1: Gdf1<tm1Sjl>/Gdf1<tm1Sjl> PMID:10700179
- Gdf10: Gdf10<tm2b(KOMP)Wtsi>/Gdf10<tm2b(KOMP)Wtsi>
- Gdf15: Gdf15<tm1Sjl>/Gdf15<tm1Sjl> PMID:23986522
- Gdnf: Gdnf<tm1Lmgd>/Gdnf<+> PMID:8657307
- Gfra1: Gfra1<tm1Jmi>/Gfra1<tm1Jmi> PMID:9728913; Gfra1<tm1Rosl>/Gfra1<tm1Rosl> PMID:9697851
- Gh: Gh<tm1.1(KOMP)Vlcg>/Gh<tm1.1(KOMP)Vlcg>
- Gkn1 (gastrokine 1): Gkn1<tm1.1(KOMP)Vlcg>/Gkn1<tm1.1(KOMP)Vlcg>
- Gla (galactosidase, alpha): Gla<tm1Kul>/Y PMID:9122231
- Gli3 (GLI-Kruppel family member GLI3): Gli3<tm1Urt>/Gli3<tm1Urt> PMID:11978771; Gli3<Xt>/Gli3<Xt> PMID:6049666
- Glis2: Glis2<tm1Tre>/Glis2<tm1Tre> PMID:17618285
- Gnas: Gnas<tm4Lsw>/Gnas<+> PMID:26671181
- Gne (glucosamine (UDP-N-acetyl)-2-epimerase/N-acetylmannosamine kinase): Gne<tm1.1Masn>/Gne<tm1.1Masn> PMID:22253810
- Gnptab: Gnptab<em1(IMPC)Mbp>/Gnptab<+>
- Gnptg: Gnptg<em1(IMPC)Mbp>/Gnptg<em1(IMPC)Mbp>
- Golm1: Golm1<Gt(KST273)Byg>/Golm1<Gt(KST273)Byg> PMID:18830387
- Gp2: Gp2<em1(IMPC)Mbp>/Gp2<em1(IMPC)Mbp>
- Gpbar1: Gpbar1<tm1.1(KOMP)Vlcg>/Gpbar1<tm1.1(KOMP)Vlcg>
- Gpc3: Gpc3<tm1Arge>/Y PMID:11846487
- Gpld1: Gpld1<tm1.1(KOMP)Vlcg>/Gpld1<tm1.1(KOMP)Vlcg>
- Gpr155: Gpr155<em1(IMPC)Mbp>/Gpr155<em1(IMPC)Mbp>
- Gpr39: Gpr39<em1(IMPC)Mbp>/Gpr39<em1(IMPC)Mbp>
- Gpsm1: Gpsm1<tm2b(KOMP)Wtsi>/Gpsm1<tm2b(KOMP)Wtsi>
- Grem1 (gremlin 1, DAN family BMP antagonist): Grem1<ld>/Grem1<ld> PMID:7517224
- Grik3: Grik3<em1(IMPC)Mbp>/Grik3<em1(IMPC)Mbp>
- Grk5: Grk5<tm1b(KOMP)Mbp>/Grk5<tm1b(KOMP)Mbp>
- Gsr: Gsr<em1(IMPC)Mbp>/Gsr<em1(IMPC)Mbp>
- Gstz1: Gstz1<tm1Jmfc>/Gstz1<tm1Jmfc> PMID:12052898
- Gt(ROSA)26Sor: Gt(ROSA)26Sor<tm3(tetO-Mir193)Arte>/Gt(ROSA)26Sor<+> PMID:23502960; Gt(ROSA)26Sor<tm3(tetO-Mir193)Arte>/Gt(ROSA)26Sor<tm3(tetO-Mir193)Arte> PMID:23502960
- H1f0: H1f0<em1(IMPC)Mbp>/H1f0<em1(IMPC)Mbp>
- H3f3b: H3f3b<tm1.1(KOMP)Mbp>/H3f3b<tm1.1(KOMP)Mbp>
- H4c16: H4c16<em1(IMPC)Mbp>/H4c16<em1(IMPC)Mbp>
- Havcr2: Havcr2<tm1b(KOMP)Wtsi>/Havcr2<tm1b(KOMP)Wtsi>
- Hcar1: Hcar1<em1(IMPC)Ccpcz>/Hcar1<em1(IMPC)Ccpcz>
- Hddc3: Hddc3<tm1.1(KOMP)Vlcg>/Hddc3<tm1.1(KOMP)Vlcg>
- Hells: Hells<tm1Kmu>/Hells<tm1Kmu> PMID:11325543; Hells<tm1Rarc>/Hells<tm1Rarc> PMID:15105378
- Helq: Helq<em1(IMPC)Mbp>/Helq<em1(IMPC)Mbp>
- Hibch: Hibch<em1(IMPC)Tcp>/Hibch<+>
- Hif1an: Hif1an<em1(IMPC)Mbp>/Hif1an<em1(IMPC)Mbp>
- Hmx2: Hmx2<tm1.1(KOMP)Vlcg>/Hmx2<tm1.1(KOMP)Vlcg>
- Hnf4g: Hnf4g<em1(IMPC)Mbp>/Hnf4g<em1(IMPC)Mbp>
- Hoxa4 (homeobox A4): Hoxa4<em1(IMPC)Mbp>/Hoxa4<em1(IMPC)Mbp>
- Hrh1 (histamine receptor H1): Hrh1<em1(IMPC)Rbrc>/Hrh1<em1(IMPC)Rbrc>
- Hs3st5: Hs3st5<em1(IMPC)Mbp>/Hs3st5<em1(IMPC)Mbp>
- Hsd11b2: Hsd11b2<tm1Yko>/Hsd11b2<tm1Yko> PMID:10074485
- Hsd17b2: Hsd17b2<tm1Mpo>/Hsd17b2<tm1Mpo> PMID:18048640
- Hspa4l: Hspa4l<tm1Imad>/Hspa4l<tm1Imad> PMID:16923965
- Ica1: Ica1<tm1b(EUCOMM)Wtsi>/Ica1<tm1b(EUCOMM)Wtsi>
- Id3: Id3<em1(IMPC)Mbp>/Id3<em1(IMPC)Mbp>
- Ift172: Ift172<avc1>/Ift172<avc1> PMID:21653639
- Igh: Igh<tm1(PAX5)Mbu>/Igh<tm1(PAX5)Mbu> PMID:16968900; Igh<tm1(PAX5)Mbu>/Igh<+> PMID:16968900
- Iglon5: Iglon5<em1(IMPC)Mbp>/Iglon5<em1(IMPC)Mbp>
- Iigp1c: Iigp1c<em1(IMPC)Hmgu>/Iigp1c<em1(IMPC)Hmgu>
- Ikzf4: Ikzf4<em1(IMPC)Rbrc>/Ikzf4<em1(IMPC)Rbrc>
- Il17a: Il17a<em1(IMPC)Mbp>/Il17a<em1(IMPC)Mbp>
- Il17rc: Il17rc<em1(IMPC)Mbp>/Il17rc<em1(IMPC)Mbp>
- Il1r1: Il1r1<em1(IMPC)Ccpcz>/Il1r1<em1(IMPC)Ccpcz>
- Il21r: Il21r<em1(IMPC)Mbp>/Il21r<em1(IMPC)Mbp>
- Il36rn: Il36rn<em1(IMPC)Mbp>/Il36rn<em1(IMPC)Mbp>
- Il9: Il9<em1(IMPC)Mbp>/Il9<em1(IMPC)Mbp>
- Il9r: Il9r<em1(IMPC)Mbp>/Il9r<em1(IMPC)Mbp>
- Invs: Invs<inv>/Invs<inv> PMID:8480178
- Irf3: Irf3<em1(IMPC)Mbp>/Irf3<em1(IMPC)Mbp>
- Ism1 (isthmin 1, angiogenesis inhibitor): Ism1<em1(IMPC)Ccpcz>/Ism1<em1(IMPC)Ccpcz>
- Itga8: Itga8<tm1Lfr>/Itga8<tm1Lfr> PMID:9054500
- Kat8: Kat8<em1(IMPC)Mbp>/Kat8<+>
- Kcnh6: Kcnh6<tm1.1(KOMP)Vlcg>/Kcnh6<tm1.1(KOMP)Vlcg>
- Kcnt1: Kcnt1<em1(IMPC)Mbp>/Kcnt1<em1(IMPC)Mbp>
- Kdm3a: Kdm3a<em1(IMPC)Mbp>/Kdm3a<em1(IMPC)Mbp>
- Khsrp: Khsrp<em1(IMPC)Mbp>/Khsrp<em1(IMPC)Mbp>
- Kif13a: Kif13a<em1(IMPC)Mbp>/Kif13a<em1(IMPC)Mbp>
- Kiss1r: Kiss1r<tm1.1(KOMP)Vlcg>/Kiss1r<tm1.1(KOMP)Vlcg>
- Kl (klotho): Kl<tm1.2Tel>/Kl<tm1.2Tel> PMID:22878961; Kl<m1Anu>/Kl<m1Anu>
- Klhl3: Klhl3<tm2.1Esoh>/Klhl3<tm2.1Esoh> PMID:28052936
- Klhl5: Klhl5<tm1b(EUCOMM)Hmgu>/Klhl5<tm1b(EUCOMM)Hmgu>
- Klhl6: Klhl6<em1(IMPC)Ccpcz>/Klhl6<em1(IMPC)Ccpcz>
- Klk12: Klk12<em1(IMPC)Ccpcz>/Klk12<em1(IMPC)Ccpcz>
- Klk8: Klk8<em1(IMPC)Ccpcz>/Klk8<em1(IMPC)Ccpcz>
- Klrb1: Klrb1<tm1b(EUCOMM)Wtsi>/Klrb1<tm1b(EUCOMM)Wtsi>
- Kpna2: Kpna2<em1(IMPC)Mbp>/Kpna2<+>
